# SRC (SRC proto-oncogene, non-receptor tyrosine kinase)

Organism: Homo sapiens
Source: KEA3, PhosD.All library
Content: substrates predicted by PhosD

Predicted substrates (2302):
ABI1, ABI2, ABI3, ABL1, ABL2, ABR, ACAP1, ACAP2, ACBD6, ACIN1, ACLY, ACTN1, ACTN2, ACTN4, ACVR1, ACVR1B, ADAM10, ADAM12, ADAM15, ADAM17, ADAM2, ADAM22, ADAM9, ADAMTS2, ADAP1,
ADAP2, ADCY6, ADCY7, ADCY8, ADGRE5, ADH1B, ADH6, ADI1, ADNP, AFAP1, AFAP1L1, AFAP1L2, AFDN, AGAP1, AGAP2, AGR2, AGR3, AGRN, AGTPBP1, AHI1, AHNAK, AIP, AIRE, AJUBA, AKAP13,
AKAP8, AKT1, AKT2, AKT3, ALCAM, ALK, ALPK1, ALYREF, AMHR2, AMPH, ANAPC10, ANAPC4, ANAPC5, ANAPC7, ANK1, ANK3, ANKLE2, ANKMY2, ANKRD1, ANKRD11, ANKRD13A, ANKRD13B, ANKRD28, ANKS1A, ANKS1B,
ANKZF1, AP1B1, AP1G1, AP1G2, AP2A1, AP2A2, AP2B1, AP3B1, AP3B2, AP3D1, APAF1, APBA2, APBA3, APBB1, APBB2, APBB3, APC, APC2, APEX1, APPBP2, APPL1, AR, ARAF, ARAP1, AREL1,
ARF4, ARF5, ARF6, ARFGEF1, ARHGAP1, ARHGAP10, ARHGAP17, ARHGAP21, ARHGAP24, ARHGAP26, ARHGAP27, ARHGAP29, ARHGAP31, ARHGAP32, ARHGAP35, ARHGAP44, ARHGAP5, ARHGAP8, ARHGDIA, ARHGDIB, ARHGDIG, ARHGEF11, ARHGEF12, ARHGEF15, ARHGEF2,
ARHGEF25, ARHGEF4, ARHGEF5, ARHGEF6, ARHGEF7, ARID1A, ARID1B, ARL1, ARMC5, ARMC8, ARMCX3, ARR3, ARRB1, ARRB2, ARRDC1, ARVCF, ASAP1, ASAP2, ASAP3, ASB10, ASB13, ASB14, ASB16, ASB17, ASB2,
ASB3, ASB4, ASB6, ASPH, ATF2, ATF7IP, ATG16L1, ATM, ATP1A1, ATP2A1, ATP2A2, ATP2B2, ATP2B4, ATP4A, ATP6V1H, ATP9A, ATR, ATXN10, AURKA, AURKB, AURKC, AXIN1, AXIN2, AXL, B2M,
BACH2, BAG3, BAIAP2, BARD1, BAZ1B, BAZ2A, BBS1, BBS2, BBS4, BBS7, BCAR1, BCAR3, BCKDK, BCL10, BCL3, BCL6, BCR, BIN1, BIRC2, BIRC3, BIRC6, BIRC7, BLK, BLNK, BMI1,
BMP2K, BMPR1A, BMX, BOC, BOP1, BRAF, BRAP, BRCA1, BRPF3, BTC, BTK, BTLA, BTRC, BUB1B, BUB3, BZW2, CABIN1, CACNA1A, CADM1, CADPS2, CALB1, CALU, CAMK1G, CAMK2A, CAMK2B,
CAMK2D, CAMK2G, CAMK4, CAMKK1, CAMKK2, CAMKV, CAND1, CAPN1, CAPN2, CAPN6, CAPNS1, CARD10, CARD11, CARD8, CASK, CASP1, CASP10, CASP14, CASP2, CASP3, CASP4, CASP6, CASP7, CASP8, CASP9,
CBL, CBLB, CBLC, CBLL1, CBR1, CC2D1A, CCAR1, CD19, CD22, CD28, CD2AP, CD300LF, CD33, CD38, CD3D, CD3E, CD4, CD7, CD79A, CD79B, CD8A, CDC27, CDC40, CDC42, CDC42BPA,
CDC42BPB, CDC42BPG, CDC42EP1, CDC42EP2, CDC42EP3, CDC42EP4, CDC42EP5, CDC42SE1, CDC42SE2, CDCP1, CDH1, CDH10, CDH11, CDH15, CDH16, CDH17, CDH18, CDH2, CDH24, CDH3, CDH4, CDH5, CDH6, CDH7, CDH8,
CDH9, CDK1, CDK10, CDK11A, CDK11B, CDK12, CDK14, CDK15, CDK18, CDK2, CDK20, CDK3, CDK4, CDK5, CDK6, CDK7, CDK8, CDK9, CDKL2, CDKL5, CDKN2A, CDKN2C, CDON, CEACAM1, CEACAM3,
CELF1, CELSR2, CELSR3, CENPC, CEP120, CEP164, CETN3, CFL1, CFL2, CFLAR, CHD3, CHD4, CHD5, CHEK1, CHEK2, CHFR, CHN2, CHUK, CIB1, CILK1, CIP2A, CIRBP, CISH, CIT, CKAP5,
CLIC1, CLIC3, CLIC4, CLIC5, CLIP3, CLK2, CLK3, CLTC, CLTCL1, CMIP, CNGA3, CNKSR1, CNKSR2, CNN3, CNOT9, CNTFR, CNTN2, CNTNAP1, COL14A1, COPA, COPB1, COPG1, COPS2, COPS3, COPS4,
CORO1A, CORO1C, CPNE2, CPNE8, CPSF6, CPSF7, CRADD, CRB2, CRK, CRKL, CRNN, CSE1L, CSF1R, CSF2RA, CSF2RB, CSK, CSMD2, CSNK1A1, CSNK1D, CSNK1E, CSNK2A1, CSNK2A2, CSRP1, CSTF2, CSTF3,
CTBP1, CTDP1, CTDSP2, CTNNB1, CTNNBL1, CTNND1, CTNND2, CTR9, CTTN, CTTNBP2, CUBN, CUL7, CUL9, CUZD1, CXADR, CXXC1, CYTH1, CYTH2, DAAM1, DAB1, DAB2, DAB2IP, DAG1, DAPK1, DAPK3,
DAPP1, DAXX, DAZAP1, DBN1, DBNL, DCAF1, DCAF6, DCAF7, DCBLD2, DCC, DCLK2, DCN, DCUN1D1, DDB1, DDB2, DDR1, DDR2, DECR1, DEDD, DEDD2, DEF6, DEPTOR, DGKA, DGKE, DGKG,
DGKH, DGKZ, DHRS2, DIAPH1, DIAPH2, DIAPH3, DIDO1, DIRAS3, DLC1, DLG1, DLG2, DLG3, DLG4, DLG5, DMD, DMPK, DMRTA1, DNAAF5, DNAJC6, DNAJC7, DNM1, DNM1L, DNM2, DNM3, DNMBP,
DOCK1, DOCK2, DOCK3, DOCK4, DOCK8, DOCK9, DOK1, DOK2, DOK3, DOK4, DOK5, DOK6, DRG1, DRP2, DSC2, DSC3, DSG1, DSG3, DST, DTX3L, DTX4, DUSP15, DUSP23, DUSP3, DVL1,
DVL2, DVL3, DYRK1A, DYRK1B, DYRK2, DYRK4, ECT2, EDC4, EEA1, EED, EEF1G, EEF2, EEF2K, EFCAB6, EFEMP1, EFS, EFTUD2, EGF, EGFL8, EGFR, EGR1, EHD1, EHMT2, EIF2AK1, EIF2AK2,
EIF2AK3, EIF2AK4, EIF2B5, EIF3I, EIF4B, EIF4G1, EIF4G3, EIF5B, ELAVL1, ELAVL3, ELAVL4, ELOC, ELP1, ELP2, EMD, ENAH, ENC1, ENO1, ENO2, EPB41, EPB41L2, EPB41L3, EPB41L5, EPB42, EPHA1,
EPHA2, EPHA3, EPHA4, EPHA5, EPHA8, EPHB1, EPHB2, EPHB4, EPOR, EPS15, EPS8, EPS8L2, ERBB2, ERBB3, ERBB4, ERBIN, ERG, ESR1, ESR2, ESRRA, ESRRG, ESYT1, ETS1, ETS2, EVL,
EWSR1, EXOC8, EXOSC4, EXOSC8, EZR, F12, F13A1, F7, F8, F8A1, F9, FADD, FANCG, FANCL, FARP2, FAS, FASN, FAT1, FBLN2, FBN2, FBXO27, FBXO6, FBXW11, FBXW2, FBXW5,
FBXW7, FBXW8, FCAR, FCGR1A, FCGR2A, FCGR2B, FCGR2C, FCGR3A, FCHSD2, FCRL3, FDXR, FEM1B, FER, FERMT2, FES, FGD1, FGD3, FGFR1, FGFR2, FGFR3, FGFR4, FGR, FHIT, FHL1, FHL2,
FHL3, FHOD1, FICD, FIP1L1, FIS1, FKBP4, FKBP5, FKBP6, FKBP8, FKBPL, FLI1, FLII, FLNA, FLNB, FLNC, FLOT1, FLOT2, FLT1, FLT3, FLT4, FMNL2, FMR1, FN1, FNBP1, FNBP1L,
FOXP2, FRK, FRMD5, FRMD8, FRS2, FSHR, FURIN, FUS, FXR2, FYB1, FYCO1, FYN, G2E3, G3BP1, G3BP2, G6PD, GAB1, GAB2, GAB3, GABBR1, GABRA1, GABRA3, GABRB3, GAK, GAN,
GAPDH, GAPVD1, GATA1, GATA2, GCN1, GEMIN5, GGA1, GGA2, GGA3, GHR, GIPC1, GIT1, GIT2, GJA1, GJA3, GJA5, GJB1, GLI1, GLIS2, GLS2, GLUD1, GLYR1, GMCL1, GNB1, GNB2,
GNB4, GOPC, GORASP2, GP1BB, GPRASP2, GPS1, GPX1, GRAP, GRAP2, GRB10, GRB14, GRB2, GRB7, GRIA1, GRIA2, GRIA3, GRIA4, GRID2, GRIK1, GRIK2, GRIK3, GRIK4, GRIK5, GRIN1, GRIN2A,
GRIN2B, GRIN2C, GRIN2D, GRIN3A, GRIN3B, GRIP1, GRK2, GRK3, GRK4, GRK5, GRK6, GRK7, GRM3, GRM5, GSK3A, GSK3B, GSN, GSTK1, GSTM3, GSTP1, GSTZ1, GTF2E1, GTF2H1, GTF2H2, GTF3A,
GTPBP4, GUCY1A1, GUCY1A2, GUCY2C, GULP1, HACE1, HADH, HADHA, HCFC1, HCK, HCLS1, HCN1, HCN2, HCN3, HCN4, HDAC6, HDHD2, HDLBP, HEATR3, HECTD3, HECW2, HERC1, HERC2, HFE, HGH1,
HGS, HIC1, HINT1, HIP1, HIPK2, HIPK3, HIPK4, HLA-A, HLA-B, HLA-DQA1, HLA-DRA, HLA-DRB1, HLA-DRB3, HLA-DRB4, HLA-DRB5, HLTF, HMGB1, HNF4A, HNF4G, HNRNPA0, HNRNPA1, HNRNPA1L2, HNRNPA2B1, HNRNPA3, HNRNPAB,
HNRNPCL1, HNRNPD, HNRNPDL, HNRNPF, HNRNPH1, HNRNPH2, HNRNPH3, HNRNPK, HNRNPL, HNRNPM, HNRNPR, HOMER3, HPCAL1, HRAS, HSD17B10, HSD17B12, HSD3B7, HSH2D, HSP90AA1, HSP90AB1, HSP90B1, HSPG2, HTT, HUNK, HUWE1,
IBTK, ICAM1, ICAM2, ICAM3, IFI16, IFIT1, IFNAR1, IFNAR2, IFNGR1, IFRD1, IGF1R, IGF2BP1, IGF2BP2, IGF2BP3, IGFBP3, IGSF8, IKBKB, IKBKE, IKBKG, IKZF4, IL16, IL1R1, IL1RAP, IL22RA1, IL23R,
IL27RA, IL2RB, IL2RG, IL3RA, IL4R, IL5RA, IL6R, IL6ST, IL7R, ILK, ING1, INPP4A, INPP5D, INPPL1, INSR, INSRR, INTS6, INVS, IPO11, IPO13, IPO4, IPO5, IPO7, IPO8, IPO9,
IQGAP1, IQGAP2, IQGAP3, IQSEC1, IRAK1, IRAK2, IRAK3, IRAK4, IRS1, IRS2, IRS4, ISL1, ISYNA1, ITCH, ITGA2, ITGB1, ITGB1BP1, ITGB2, ITGB3, ITGB4, ITGB5, ITGB7, ITIH2, ITK, ITPR1,
ITPR3, ITSN1, ITSN2, IVNS1ABP, JADE1, JAK1, JAK2, JAK3, JUP, KANK1, KAT6A, KAT7, KBTBD4, KBTBD7, KCNA1, KCNA2, KCNA3, KCNA4, KCNA5, KCNA6, KCNB1, KCNB2, KCND2, KCND3, KCNG1,
KCNG2, KCNG3, KCNG4, KCNH1, KCNIP2, KCNIP3, KCNJ10, KCNJ12, KCNJ2, KCNJ3, KCNJ4, KCNQ5, KCNS3, KCNV1, KCNV2, KCTD1, KCTD3, KCTD5, KCTD8, KCTD9, KDM2A, KDM4B, KDM5A, KDM5B, KDM6A,
KDM6B, KDR, KEAP1, KHDRBS1, KHDRBS2, KHDRBS3, KHSRP, KIDINS220, KIF1A, KIF1B, KIFAP3, KIFBP, KIR2DL1, KIR2DL3, KIR3DL2, KIT, KLF4, KLF5, KLHL1, KLHL10, KLHL12, KLHL13, KLHL14, KLHL15, KLHL2,
KLHL22, KLHL23, KLHL25, KLHL26, KLHL29, KLHL3, KLHL32, KLHL34, KLHL36, KLHL38, KLHL6, KMT2A, KMT2B, KMT2D, KPNA1, KPNA3, KPNA6, KPNB1, KRAS, KRR1, KSR1, KSR2, L1CAM, L3MBTL3, LAMA2,
LAMA5, LAMB2, LARP4B, LATS1, LATS2, LCK, LCP1, LCP2, LDHA, LDHB, LDLR, LDLRAP1, LEPR, LGALS3BP, LGI1, LGR4, LIFR, LILRA3, LIMA1, LIMK1, LIMK2, LIN7A, LIN7B, LINGO1, LLGL1,
LLGL2, LMCD1, LMO4, LMO7, LONP2, LONRF3, LPXN, LRBA, LRFN1, LRIG1, LRP1, LRP1B, LRP2, LRP4, LRP6, LRP8, LRPPRC, LRRC7, LRRK1, LRRK2, LRSAM1, LTBP2, LTK, LTN1, LUM,
LYN, LZTR1, MACF1, MAGI1, MAGI2, MAGI3, MAK, MALT1, MAP2K1, MAP2K2, MAP2K3, MAP2K4, MAP2K5, MAP2K6, MAP2K7, MAP3K1, MAP3K10, MAP3K11, MAP3K12, MAP3K13, MAP3K14, MAP3K15, MAP3K2, MAP3K3, MAP3K4,
MAP3K5, MAP3K6, MAP3K7, MAP3K8, MAP3K9, MAP4K1, MAP4K2, MAP4K4, MAP4K5, MAPK1, MAPK10, MAPK11, MAPK12, MAPK13, MAPK14, MAPK15, MAPK3, MAPK4, MAPK6, MAPK7, MAPK8, MAPK8IP1, MAPK8IP2, MAPK8IP3, MAPK9,
MAPKAPK2, MAPRE1, MARCHF1, MARCHF9, MARK2, MARK3, MARK4, MASP1, MAST1, MAST2, MAST3, MATK, MATR3, MCAM, MCF2, MCF2L, MCM3AP, MDH1, MDH2, MDM4, MDN1, MED16, MEGF10, MEGF6, MEP1B,
MERTK, MET, MIA3, MIB2, MICAL1, MID1, MINK1, MKNK1, MKNK2, MKRN1, MLH1, MLH3, MLLT10, MLLT6, MME, MMP13, MMP14, MMP15, MMP16, MMP2, MMS19, MNAT1, MNMIP1, MON2, MORC4,
MOS, MPDZ, MPIG6B, MPL, MPP3, MPRIP, MPZL1, MRAS, MRPS9, MSN, MST1R, MTHFD1, MTOR, MTSS1, MUC1, MUC12, MUL1, MUSK, MVK, MYBBP1A, MYBPC2, MYCBP2, MYD88, MYH9, MYL12A,
MYL12B, MYL2, MYL5, MYL6, MYL6B, MYLK, MYLK2, MYLK3, MYLK4, MYO10, MYO16, MYO18A, MYO1E, MYO1F, MYO3B, MYO7A, MYO9A, MYRIP, NASP, NAV2, NBEA, NBEAL2, NCALD, NCAM1, NCAPG2,
NCCRP1, NCF2, NCF4, NCK1, NCK2, NCKIPSD, NCOA7, NCS1, NDUFA2, NDUFA9, NECAB3, NEDD4, NEDD4L, NEDD9, NEK11, NEK2, NEK6, NEK8, NEK9, NELFE, NELL1, NEO1, NF2, NFASC, NFAT5,
NFATC1, NFATC3, NFKB1, NFKB2, NFKBIA, NFKBIB, NFKBIE, NFKBIZ, NGEF, NGFR, NHERF1, NHERF2, NHLRC1, NID1, NINL, NISCH, NKIRAS1, NKIRAS2, NLE1, NLK, NLRC4, NLRP10, NLRP2, NMI, NMRAL1,
NOD1, NOD2, NOL3, NOMO1, NOMO2, NONO, NOS1, NOS1AP, NOS2, NOS3, NOSIP, NOSTRIN, NOTCH1, NOTCH3, NOX1, NOXA1, NOXO1, NPHP1, NPHP3, NPHS1, NPLOC4, NPR2, NR0B1, NR0B2, NR1H2,
NR1H3, NR1H4, NR1I2, NR1I3, NR2C1, NR2C2, NR2F1, NR2F6, NR3C1, NR3C2, NR4A1, NR5A1, NR5A2, NRAS, NRG1, NRK, NRP1, NSD1, NSD2, NSFL1C, NSMAF, NTNG2, NTRK1, NTRK2, NTRK3,
NUAK2, NUCB1, NUCB2, NUCLEOLIN, NUMB, NUMBL, NUP153, NXN, OCRL, OGN, OGT, OPHN1, OPTN, OSBPL10, OSBPL5, OSTF1, OTUD7B, OXSR1, P3H1, P3H4, P4HA1, P4HB, PABPC1, PABPC3, PABPC4,
PACSIN1, PACSIN2, PACSIN3, PAFAH1B1, PAK1, PAK2, PAK3, PAK4, PAK5, PAK6, PALLD, PALS1, PAN2, PARD3, PARD6A, PARD6B, PARD6G, PARP10, PARP4, PARVA, PASK, PATZ1, PBK, PCBP1, PCBP2,
PCDH10, PCDH18, PCDHA7, PCGF1, PCGF2, PCGF3, PCGF6, PCLO, PCSK1, PDC, PDCD4, PDCD6, PDCD6IP, PDCL, PDE6D, PDGFRA, PDGFRB, PDIA2, PDIA3, PDIA6, PDIK1L, PDK1, PDK2, PDK3, PDLIM1,
PDLIM4, PDLIM7, PDPK1, PDXP, PDZK1, PEA15, PEAK1, PECAM1, PEX5L, PGD, PGR, PHB1, PHB2, PHF20L1, PHGDH, PHLDA1, PHLDA3, PHLPP1, PHLPP2, PIAS3, PIAS4, PICK1, PID1, PIDD1, PIK3AP1,
PIK3C2A, PIK3C2B, PIK3CA, PIK3CB, PIK3CD, PIK3CG, PIK3R1, PIK3R2, PIK3R3, PILRA, PIM1, PIM2, PIN1, PIP5KL1, PIR, PITPNM1, PITPNM2, PITPNM3, PKD1, PKN1, PKN2, PKP2, PKP4, PLA2G4B, PLAA,
PLAT, PLCB1, PLCB3, PLCB4, PLCE1, PLCG1, PLCG2, PLCH1, PLD1, PLD2, PLEC, PLEKHA5, PLEKHA7, PLEKHG2, PLEKHJ1, PLK1, PLXNA1, PLXNA2, PLXNB1, PLXNB2, PML, PMS2, PNO1, PNPLA6, POR,
PPARA, PPARD, PPARG, PPARGC1A, PPFIA1, PPFIA2, PPFIA3, PPFIA4, PPID, PPP1CA, PPP1CB, PPP1CC, PPP1R12A, PPP1R16A, PPP1R9B, PPP2CA, PPP2CB, PPP2R1A, PPP2R1B, PPP2R2A, PPP2R2B, PPP2R2C, PPP2R2D, PPP2R3A, PPP2R3B,
PPP2R3C, PPP2R5A, PPP2R5B, PPP2R5C, PPP2R5D, PPP2R5E, PPP3CA, PPP4C, PPP5C, PPP6C, PRDM1, PRDM2, PRDX1, PRDX2, PRDX3, PRDX5, PREB, PREX1, PRICKLE3, PRKAA1, PRKAA2, PRKACA, PRKACB, PRKAR1A, PRKAR1B,
PRKAR2A, PRKCA, PRKCB, PRKCD, PRKCE, PRKCG, PRKCH, PRKCI, PRKCQ, PRKCZ, PRKD1, PRKD2, PRKD3, PRKDC, PRKG1, PRKG2, PRKX, PRMT2, PRMT3, PRP4K, PRPF19, PRPF4, PRPF40A, PRPF6, PRX,
PSKH1, PSKH2, PSMD1, PSMD10, PSMD2, PSMD3, PSMD4, PSPC1, PSTPIP1, PSTPIP2, PTBP1, PTEN, PTGS2, PTK2, PTK2B, PTK6, PTK7, PTP4A3, PTPN1, PTPN11, PTPN12, PTPN13, PTPN14, PTPN18, PTPN2,
PTPN21, PTPN22, PTPN23, PTPN4, PTPN6, PTPN7, PTPN9, PTPRA, PTPRB, PTPRD, PTPRE, PTPRF, PTPRG, PTPRJ, PTPRK, PTPRM, PTPRO, PTPRR, PTPRS, PTPRT, PTPRU, PTPRZ1, PUF60, PXK, PXN,
PYCARD, PYCR2, PYGO1, QKI, QPCTL, RAB10, RAB11A, RAB11B, RAB11FIP3, RAB11FIP5, RAB1A, RAB2A, RAB37, RAB3A, RAB3D, RAB40B, RAB4A, RAB5A, RAB5B, RAB7A, RAB8A, RAB8B, RABGAP1, RAC1, RAC2,
RAC3, RACGAP1, RACK1, RAD23A, RAF1, RAG1, RALA, RALBP1, RALGDS, RALY, RALYL, RAN, RANBP1, RANBP2, RANGAP1, RAP1A, RAP1B, RAP1GDS1, RAP2A, RAPGEF1, RAPGEF2, RAPGEF5, RAPH1, RAPSN, RARA,
RARB, RARG, RASA1, RASA3, RASD2, RASGRF1, RASGRP3, RASIP1, RASSF1, RASSF5, RBAK, RBBP4, RBBP5, RBBP6, RBBP7, RBCK1, RBFOX1, RBFOX2, RBM10, RBM14, RBM23, RBM28, RBM34, RBM39, RBM4,
RBM41, RBM42, RBM7, RBM8A, RBMX, RBMY1F, RBPMS, RBSN, RBX1, RC3H1, RCBTB1, RCBTB2, RCHY1, RCN1, RCN2, RCVRN, RDX, REL, RELA, RELB, RELN, REPS1, REPS2, RERE, RET,
RFFL, RFWD3, RFXANK, RGL2, RGS12, RGS20, RGS3, RGS4, RGS6, RGS7, RGS9, RHEB, RHEBL1, RHOA, RHOB, RHOBTB1, RHOC, RHOG, RHOH, RHOJ, RHOQ, RHOU, RIC8B, RICTOR, RIF1,
RIMS1, RIN1, RIN2, RIN3, RIOK1, RIOK2, RIOK3, RIPK1, RIPK2, RIPK3, RLIM, RMND5B, RNASEL, RND2, RND3, RNF10, RNF11, RNF111, RNF115, RNF126, RNF14, RNF183, RNF185, RNF19B, RNF2,
RNF20, RNF213, RNF31, RNF34, RNF40, RNF5, RNF6, RNF7, RNPS1, ROBO1, ROCK1, ROCK2, ROR1, ROR2, RORC, ROS1, RPAP3, RPL23A, RPS16, RPS2, RPS24, RPS3, RPS6KA1, RPS6KA2, RPS6KA3,
RPS6KA5, RPS6KA6, RPS6KB1, RPS6KB2, RPS6KC1, RPS6KL1, RPTOR, RRAD, RRAS, RRAS2, RREB1, RRP12, RUFY1, RUFY2, RUNX1, RUNX2, RUNX3, RUSC1, RUSC2, RXRA, RXRB, RYBP, RYK, RYR1, S100A1,
S100A4, S100A7, S100A8, S100A9, S100P, SAAL1, SAE1, SAFB, SAFB2, SAG, SALL1, SART3, SASH1, SAV1, SBF1, SBK1, SCAF11, SCAF4, SCAF8, SCAPER, SCMH1, SCN3A, SCN5A, SCRIB, SCYL2,
SCYL3, SDC1, SDC2, SDC3, SDC4, SDCBP, SDCBP2, SEC13, SEC23A, SEC23IP, SEC24B, SEC24C, SEL1L, SELE, SELENBP1, SELL, SELP, SEMA4C, SEMA4F, SEMA4G, SEMA7A, SF1, SF3A2, SF3A3, SF3B1,
SF3B3, SF3B4, SF3B6, SFPQ, SGCA, SGK1, SGK2, SGK3, SGSM3, SGTA, SH2B1, SH2B2, SH2B3, SH2D1A, SH2D1B, SH2D2A, SH2D3A, SH2D3C, SH2D4A, SH3BGRL, SH3BGRL3, SH3BP1, SH3BP2, SH3BP4, SH3D19,
SH3GL1, SH3GL2, SH3GL3, SH3GLB1, SH3GLB2, SH3KBP1, SH3PXD2A, SH3PXD2B, SH3RF1, SH3RF2, SH3RF3, SHANK1, SHANK2, SHANK3, SHARPIN, SHB, SHC1, SHC2, SHC3, SHC4, SHD, SHE, SHROOM2, SIGLEC10, SIGLEC11,
SIGLEC12, SIPA1L1, SIRPA, SKAP1, SKAP2, SKP1, SLA, SLA2, SLAMF6, SMARCAD1, SMG1, SMG6, SMPD3, SMTN, SMURF1, SMURF2, SNRNP70, SNRPA, SNX1, SNX12, SNX17, SNX18, SNX2, SNX3, SNX30,
SNX33, SNX4, SNX5, SNX6, SNX7, SNX8, SNX9, SOCS1, SOCS2, SOCS6, SOCS7, SORBS1, SORBS2, SORBS3, SOS1, SOS2, SP1, SP110, SP2, SP3, SPARCL1, SPDEF, SPEN, SPOCK1, SPOCK3,
SPOP, SPRED1, SPRED2, SPTA1, SPTAN1, SPTB, SPTBN1, SQSTM1, SRC, SREK1, SRGAP1, SRGAP3, SRI, SRPK1, SRPK2, SRPK3, SRSF1, SRSF10, SRSF2, SRSF3, SRSF5, SRSF6, SRSF7, SSB, SSH1,
SSH2, SSH3, ST13, ST14, ST7, STAC, STAM, STAM2, STAP1, STAP2, STARD13, STAT1, STAT2, STAT3, STAT4, STAT5A, STAT5B, STAT6, STEAP4, STIM1, STIP1, STK11, STK16, STK24, STK25,
STK26, STK3, STK32B, STK32C, STK33, STK38, STK38L, STK39, STK4, STOM, STRAP, STRN, STRN3, STRN4, STUB1, STXBP5, STYK1, SUGT1, SUPT6H, SUZ12, SVIL, SYK, SYMPK, SYNCRIP, SYNE1,
SYNE2, SYNGAP1, SYNJ1, SYNJ2, SYNJ2BP, SYT1, SYT9, SYTL2, SYVN1, TAB2, TAB3, TAF2, TAGLN, TANC1, TAOK2, TAOK3, TAPBP, TARDBP, TAX1BP1, TAX1BP3, TBC1D4, TBCD, TBK1, TBL1X, TBL1XR1,
TBL2, TBP, TCERG1, TCF25, TDRD3, TEC, TEK, TEP1, TERT, TES, TESK1, TESK2, TFCP2, TFG, TFRC, TGFA, TGFB1I1, TGFBR1, TGFBR2, TGM2, TGM3, THADA, THBS1, THOC6, THRA,
THRB, THY1, TIAM1, TICAM2, TIE1, TIMM50, TIRAP, TJP1, TLE1, TLN1, TLN2, TLR10, TLR2, TLR3, TLR4, TLR9, TMPO, TNC, TNFRSF10A, TNFRSF10B, TNFRSF1A, TNIK, TNK1, TNK2, TNPO1,
TNPO2, TNPO3, TNRC6B, TNS1, TNS2, TNS3, TNS4, TOLLIP, TOMM34, TONSL, TOP2A, TOP2B, TOPORS, TP53, TP53RK, TP63, TP73, TRADD, TRAF2, TRAF3, TRAF4, TRAF6, TRAIP, TRAPPC3, TREML1,
TRIB3, TRIL, TRIM10, TRIM13, TRIM2, TRIM21, TRIM23, TRIM24, TRIM25, TRIM27, TRIM28, TRIM31, TRIM32, TRIM36, TRIM37, TRIM39, TRIM40, TRIM41, TRIM45, TRIM46, TRIM49, TRIM5, TRIM56, TRIM59, TRIM68,
TRIM69, TRIM7, TRIM72, TRIM73, TRIM74, TRIM8, TRIOBP, TRIP10, TRIP12, TRIP6, TRPC3, TRPC6, TRPM7, TRPV1, TRPV2, TRPV4, TRPV5, TRRAP, TSC2, TSSK1B, TSSK2, TSSK3, TSSK6, TTBK2, TTC27,
TTC3, TTC4, TTI1, TTI2, TTN, TULP4, TWF2, TXK, TXN, TXNDC11, TXNDC17, TXNDC9, TXNRD1, TYK2, TYRO3, U2AF2, U2SURP, UBA1, UBA2, UBA5, UBAP2L, UBASH3A, UBASH3B, UBE2K, UBL7,
UBQLN4, UBR1, UHMK1, UHRF2, ULK1, UNC119, UNC45A, UNC45B, UPF2, USP13, USP20, USP22, USP24, USP3, USP33, USP39, USP9X, USP9Y, UTP20, UTRN, UVRAG, UXS1, VAC14, VASP, VAV1,
VAV2, VAV3, VCAM1, VDR, VIL1, VLDLR, VPREB1, VPS11, VPS13D, VPS41, VRK1, VRK2, VTN, VWA8, WAS, WASF1, WASF2, WASF3, WASL, WBP2, WBP4, WDCP, WDHD1, WDR1, WDR18,
WDR26, WDR33, WDR36, WDR37, WDR48, WDR5, WDR6, WDR77, WDR83, WDR91, WIPF1, WIPF2, WIPI1, WNK1, WNK4, WSB2, WWOX, WWP1, WWP2, WWTR1, XAB2, XIAP, XPO1, XPO4, XPO5,
XPO6, XPO7, XPOT, XRCC5, YAP1, YES1, YY1, ZAP70, ZBTB1, ZBTB16, ZBTB17, ZBTB20, ZBTB3, ZBTB32, ZBTB33, ZBTB4, ZBTB43, ZBTB44, ZBTB49, ZBTB7A, ZC3H7B, ZDHHC17, ZFHX3, ZFPM2, ZFYVE9,
ZHX1, ZHX2, ZMIZ1, ZMYND8, ZNF133, ZNF148, ZNF16, ZNF165, ZNF175, ZNF184, ZNF212, ZNF215, ZNF234, ZNF318, ZNF331, ZNF346, ZNF366, ZNF383, ZNF398, ZNF420, ZNF451, ZNF512B, ZNF596, ZNF74, ZNF787,
ZRANB2, ZYX
